Organism: Mus musculus
Source: miEAA, GO Annotations indirect mature

microRNAs (3):
- mmu-miR-466l-5p
- mmu-miR-466n-5p
- mmu-miR-669d-5p

microRNA set: carnosine metabolic process (GO:0035498)
